# acid-amino acid ligase activity

Organism: Homo sapiens
Source: Gene Ontology annotations
Aspect: molecular function
Evidence codes: IBA biological aspect of ancestor; IEA electronic annotation

Catalysis of the ligation of an acid to an amino acid via a carbon-nitrogen bond, with the concomitant hydrolysis of the diphosphate bond in ATP or a similar triphosphate.

Genes annotated directly (2):
- FPGS (folylpolyglutamate synthase): enables, IEA
- GHDC (GH3 domain containing): enables, IBA

Further genes annotated to more specific terms (20):
TTLL7 PPCS TTLL1 TTLL3 TTL TTLL4 TTLL13 PAICS TTLL6 GSS GCLC TTLL10 TTLL8 TTLL2 TTLL11 TTLL9 TPGS1 GCLM TTLL5 CARNS1

Identifier: GO:0016881
Synonyms: peptide synthase activity
Parent terms: is a ligase activity, forming carbon-nitrogen bonds
Child terms with annotated genes: tetrahydrofolylpolyglutamate synthase activity (1); glutamate-cysteine ligase activity (2); glutathione synthase activity (1); phosphopantothenate--cysteine ligase activity (1); phosphoribosylaminoimidazolesuccinocarboxamide synthase activity (1); tubulin-tyrosine ligase activity (1); carnosine synthase activity (1); protein-glycine ligase activity (3); protein-glutamic acid ligase activity (10); homocarnosine synthase activity (1)
